Kinase: MAPK14 (mitogen-activated protein kinase 14)
Species: Homo sapiens
Database: KEA3, Cheng.KSIN library
Content: kinase-substrate interactions compiled by Cheng and colleagues

Substrates (90):
ADAM17 AR ATF2 BAD BAZ1B BCL2 BCL2L1 BFAR CASP3 CASP8 CCND2 CDKN1A CDX2 CREB1 CRYAB CSRP3 DDIT3 DDX5 EEA1 EGFR EIF2AK2 EIF2S1 ELAVL1 ELK1 ESR1
ETV6 EWSR1 F3 FGFR1 FOXO3 FPR1 GEMIN7 GJA1 GRK5 HBP1 HLCS HNF4A HSPB1 JDP2 JUNB KHDRBS1 KHSRP KRT8 LIMK1 MAOA MAP4K2 MAPK1 MAPKAPK2 MAPKAPK5 MEF2A
MEF2C MKNK1 MLX NCF1 NCOA3 NFATC1 NFATC4 NOXA1 NR3C1 NUP62 PAK6 PDX1 PIP4K2B PPARGC1A PRKCE PTPN7 PXN RB1 RBM12 RBSN RELA RPS27 RPS6KA4 RPS6KA5 S100A9
SHC1 SIK1 SKAP1 SLC9A1 SMAD9 STAT1 STAT3 SYK TAB1 TP53 TRIM24 TWIST1 USF1 ZHX1 ZNHIT1
